Transcription factor: Bptf (bromodomain PHD finger transcription factor)
Species: Mus musculus
Database: DoRothEA, low-confidence levels D and E
Confidence scale: A (highest, curated) to E (lowest, predicted from motifs or co-expression)

Confidence D, positive mode of regulation (5):
- En1 (engrailed 1)
- En2 (engrailed 2)
- Hoxa9 (homeobox A9)
- Hoxc8 (homeobox C8)
- Smad4 (SMAD family member 4)
